Organism: Mus musculus
Source: Enrichr library MGI Mammalian Phenotype 2017
Set type: genes associated with a phenotype

Genes (11):
- Bmp4 (bone morphogenetic protein 4)
- Bmp8b (bone morphogenetic protein 8b)
- Crb2 (crumbs family member 2)
- Ddx11 (DEAD/H box helicase 11)
- Lhx1 (LIM homeobox protein 1)
- Pdpk1 (3-phosphoinositide dependent protein kinase 1)
- Prkci (protein kinase C, iota)
- Rtel1 (regulator of telomere elongation helicase 1)
- Tbx4 (T-box 4)
- Zfp568 (zinc finger protein 568)
- Zic3 (zinc finger protein of the cerebellum 3)

Set: MP:0004559 small allantois
